superficial stratum of r9Ve
Mus musculus (genes given as human orthologs), Harmonizome dataset Allen Brain Atlas Adult Mouse Brain Tissue Gene Expression Profiles

Set type: tissue
Association: gene-tissue associations by differential expression of gene across tissues
Measurement: gene expression by in situ hybridization

High expression (642):
ZNF827, CLEC1A, CHRNB1, CCR2, STAB2, ASAH1, SAT2, GPER1, BHMT2, OLR1, DYTN, CNDP2, MGRN1, SH2D4A, HIF1A, PSMF1, ZIC3, RNF215, C1orf146, IPMK, ASB2, ANGPTL6, PAX4, NYNRIN, ANKRD60,
ATG14, TAS2R46, ING1, GPX5, LEPROT, ADSS2, MRPS6, FYTTD1, RNF168, MIER3, IFT74, PLIN2, TAAR9, DCHS1, LSP1, LASP1, GPBP1L1, HOXA2, TSC1, ZNF846, SLC6A16, MED30, FOXO4, HOXB5, NUP98,
HELT, NDRG2, MAD1L1, MPHOSPH8, TM2D1, NUS1, UPF3A, LIG1, MICAL2, CLN8, TGFBR3, CBY2, MVD, TAS2R38, VRTN, CIMIP2B, ZBTB7C, XPO5, URGCP, FBXO7, IL12RB1, TBC1D5, F11, WFIKKN1, KLF1,
CCDC154, TAF15, CCDC43, XPNPEP2, TMCO5A, EHD4, P2RX2, PAX7, ZNF251, PSEN1, SST, MGAM, RAB28, LRRC8E, INTS11, IGSF23, TYW3, WDR70, RUSF1, APOA5, CDK10, OLIG3, KLHDC2, LRRC34, XIAP,
GHR, PIKFYVE, MISO1, C2CD4A, NMRAL1, ZFHX4, TAGLN2, ACBD4, BIVM, POGLUT1, FAAP20, NFATC2IP, TXN, ABCA9, CHM, SMIM23, GLIPR2, GEMIN5, TBX6, TCIRG1, VPS35L, HOXA5, PIK3C3, GGN, SH2D1B,
MFSD2B, SLC34A2, HOXC6, SLC23A3, ATP13A2, SLC35A5, ANKRD61, CUL4B, HELB, MFAP5, KIRREL2, SLC39A6, FOXI2, CACUL1, RGN, A4GALT, MSGN1, PHF6, PHKG1, YWHAG, PRKAR1A, IGFBP3, TASL, DHX37, FZR1,
LIN52, CTDP1, ASB12, USP31, TMEM43, CST7, CRISPLD2, BICD1, CRLS1, PIGQ, LRRC58, LY6G6C, KAT5, PGAP3, NMU, LHFPL3, KMT2A, NUB1, MPP1, GABRR2, USP33, SMARCAL1, FKTN, SYNGR4, ITPKB,
LOC100129361, ACBD3, TLR5, CAMTA1, CDKN2A, HOXC5, SLC35G2, HOXB2, PGPEP1L, UHMK1, NUDT18, PKD1L2, DNAJC9, COPS7A, ACP1, ZNF704, HPRT1, ST8SIA4, STX2, NPFF, UQCRFS1, MARCHF10, SCGN, LMX1A, JAK3,
DYNLT2B, ART5, CYP4A22, DDX17, CNGB3, VGF, XRN1, PCDHGB1, SNRPA1, PDE3B, RACK1, HMGA1, HOXC4, NDUFS1, SIGIRR, PARN, PDCD1LG2, CEP164, PBDC1, SLC39A11, FASTKD2, PPP2R3C, WNT16, RIC8A, TTC34,
RLIG1, TLR8, PLEKHN1, MAP4K4, DMXL1, GFUS, TUBB1, PCSK4, GALNT12, BPIFA3, ADAM32, RGS10, PAIP2, C1orf52, PLEKHM2, TNFSF14, COMMD8, ZNRF4, CEP170, NTRK3, FSAF1, POU3F2, FECH, AP2A1, PKD1L3,
UAP1, KLKB1, RMDN3, MUL1, MAVS, HYLS1, C12orf56, LCMT2, UQCC6, MKRN3, RRM2B, TM9SF2, PACSIN3, CST3, PNMA8B, CPN2, KRT32, MYPOP, CA5A, NSDHL, SMARCA2, MSMO1, RASGRF1, EVX1, ITPR2,
USP29, GORASP2, JAG2, USPL1, CDC5L, AGR2, MOSPD3, ETV3, CDC42BPB, ZFTRAF1, AHSG, PHOX2A, TMED3, HOXB3, RBPJL, LEMD3, RABGAP1, AIFM2, ALDH1A2, KCNA7, CCL11, IFT22, F11R, EIF3D, CPT1A,
HJURP, EP300, UBA2, SLC25A40, MYF5, PRKAR1B, SLC8A3, MRPS7, TBC1D4, KLHL14, DCUN1D4, ZNHIT6, RBMS3, KRT35, SUPT16H, WFDC8, FANCA, SMG8, YWHAZ, UBXN7, LGALS4, NPR3, HAUS1, ZFX, TCEA3,
VAT1, FAM174A, SUCNR1, TMEM252, USP5, MAN1B1, PEX6, CFDP1, NXF1, EVL, CDH1, NAA25, SLC6A13, AP2A2, CREB3L2, TM4SF4, PRPF3, DHRS1, ABCC9, KDM5D, IL15RA, POR, TPD52L2, SNX3, LMOD3,
USP22, TMT1A, CD80, TMEM247, CELSR1, GSTO1, RAB5B, DDX11, SAXO1, HEXA, PSMD11, SH2D1A, EMC8, PIGB, OR51S1, ADORA3, MYBPC3, IZUMO1R, SHOC2, STX12, MAP4K5, CFAP36, PRSS57, DNTTIP2, PPFIBP2,
DSC2, MIS18BP1, CD84, DNAAF9, BCAN, CHCHD4, SSR2, DRAXIN, CCT6A, C6orf118, G6PC3, OR10C1, EIF3F, ADAD2, IHH, C16orf86, SLC4A8, EBF3, RASGRP3, PGP, PLK3, TMEM192, OR51E1, TIMM8B, EEF1E1,
NOP10, PRKAR2A, RHBDF1, KCNA5, BRSK1, PRRC2C, TSPAN31, PIGX, FAM217A, G6PD, DYNLT3, BATF2, HAUS6, SLC27A2, MOV10L1, GAB2, ACSL3, PRORP, SLC13A2, SPAG9, FDPS, MSL1, DCUN1D5, NDUFA8, PHGDH,
SLC22A17, CHRNA1, HYAL2, HMX3, LCN6, TSHB, HYPK, LRRIQ4, IL21, CCDC82, GLT1D1, TYMS, LRIT2, AXIN1, FOXD2, CNTN4, PKD2L2, MYBL1, ARHGEF10L, PATE2, TRPV1, TCFL5, H3C8, GSPT2, TMEM225,
NAE1, ARAP3, FADS3, WNT6, GHRH, PSME2, CAPRIN2, FARSB, STIP1, BPNT2, PEX11B, IPO8, SIPA1L2, NPFFR2, A2M, ATG3, PRPS1L1, GHSR, TARM1, TMEM106A, SMAD1, CAPN3, C11orf58, CRPPA, PLEKHG2,
VCP, DAO, STRN3, SRPRB, TMEM190, PRG3, TMC7, TMEM35A, MKNK2, IST1, CAPN5, DTD1, NDUFC1, TYMP, ABCC8, TYR, EME1, KLHL25, ADAM7, STIL, ARL4C, HYKK, GATA1, TAFA5, LTBR,
C1GALT1C1, UNCX, PYGO2, TTC33, CWC25, VSX2, INTU, GAN, SPINT4, FADS1, ARF5, OSBPL1A, KDM2A, ANKRD39, PTOV1, LVRN, COL8A1, TMED5, UBE2Z, PRLHR, SCOC, ATP2C2, SLIT2, ATF4, IGDCC4,
DDX56, MKKS, PIDD1, KCNJ1, GRB14, TBK1, CTNNBIP1, RNF103, ARRB2, SALL3, COG7, LINGO4, PREPL, GPI, CFAP58, TOR1AIP1, FAM163A, FGL1, PIP5KL1, KCP, PRSS42P, BORCS8, DDX49, B4GALNT2, ELF3,
LRCH2, ARFGEF3, ZNHIT1, KIAA2013, LOXL2, RPUSD4, EXOC6B, ELAVL1, OAT, NRL, PSMD1, PLEKHS1, NSG2, ZBTB4, NXT2, RPS16, SNRNP40, PIGT, ZSCAN5B, RGS17, KARS1, ITGAX, CACNA2D2, MINAR1, MCTS1,
CLASP2, PAFAH1B3, OR51T1, SELENOI, YPEL4, BICDL1, APCS, SEMA6D, AIF1, TTC27, SLC24A4, RDH10, ETNK1, PRR18, MED19, POLR1B, RBBP5, OSTC, TST, TXNRD3, HDAC2, DNAJC27, MDGA1, LRP1B, HK2,
BMPR2, ERO1A, MYO7A, PCSK7, ARRB1, SLC35D1, KLHL29, IKZF2, ATP9A, CHID1, HDHD3, PPP2R1B, OR4K1, UBFD1, GIGYF1, RDH16, SLC25A10, MTHFD2L, SPOCK2, SMCO1, BMPR1B, LRRC19, CRK, KIAA0753, EBF1,
SLC5A9, RBIS, DDX27, TRIM26, CISD3, REM1, NEURL4, KMT5A, GPRIN2, STK36, AGTPBP1, MDP1, TBX3, WDR77, HAGHL, PTPN9, OLFM4

Low expression (625):
AIRIM, CENPM, NTMT1, PADI6, EMC3, VTI1B, REEP3, RNASEK, RAB24, SSR3, ABHD16A, TEX13A, GAST, CDC42EP1, SAV1, COMT, AUP1, CA4, C17orf58, MRPL36, ABRAXAS1, EFCAB5, EXOSC7, CHAC2, KANSL1,
NCK2, CNOT10, NABP2, HSD3B2, ALAS1, MTERF4, NXT1, KMT5C, CCNB1, CNOT6L, MELTF, YIPF5, RSU1, HOOK2, DHRS11, AMBN, TRAFD1, PAFAH1B2, ARMC7, MYG1, COG2, WFIKKN2, SMC5, FAM180A, TUBG2,
IGF2BP1, LMBR1, NONO, ZNF644, HBS1L, SPP2, MPG, MTMR10, MED27, TMBIM6, UBE2H, MRPL30, VMA22, TMEM168, MED29, PROC, CAAP1, LRRC40, PHF23, CPLX4, RGMB, CCDC77, FAHD1, DNAJB11, ARHGEF2,
SDHC, NUP88, TAF6L, EPM2AIP1, ATP1B1, SSU72, BROX, CD86, KCNK10, DPAGT1, MRPS16, AAR2, ATAD1, TARS1, MMADHC, SPRED1, RPUSD1, VMAC, WASHC3, POGLUT2, SQOR, CORT, FBXO45, EIF3B, SCLY,
BLK, NUDC, NLRX1, KMT5B, LTV1, EMCN, SELL, CRTC2, ANXA13, CYP1A2, PRKRIP1, HSD17B4, OR1B1, UHRF1, TMEM161B, CYP3A5, NATD1, SNTG2, REXO2, ZNF410, CARM1, RMND1, SGCE, AP5M1, RAB27A,
METTL8, MPDU1, LZTR1, ZSWIM1, SNX11, ARMCX2, ZMYND11, TSPYL1, USP24, GAMT, AKAP10, MAGEH1, MDFI, DLG3, SLC15A2, TM9SF1, FAM20B, PECR, RNPEPL1, TDRD3, NCBP3, ECT2, HRAS, CORO1A, GLE1,
CCNG1, RPS15, AMACR, FERMT1, MEPCE, MICAL2, GATA5, LPAR4, CHMP7, RIOK2, EMP3, SLC16A9, PKM, BTBD6, PHAF1, ST6GAL2, C11orf24, PAPOLG, IGSF3, SNRNP25, PUM3, FAM178B, PIK3R6, ZFYVE1, CDC42EP2,
SERPINA1, SULT1C2, GCA, PEX3, MRPS31, HNRNPDL, BCL2L14, GTF2F2, STIM1, ZNF473, METAP1D, FAM110A, COMMD3, ZNF169, PDZK1IP1, MIOX, TLCD4, MYF6, AZGP1, GLB1, TMCO6, BHLHA15, TSSK2, GNB1, FKBP1A,
RCC1, ENOX1, TAOK1, MRPS17, ERC2, RNF180, PHF14, PAN3, NCSTN, GBP7, NDUFB9, MMP12, DHX30, PRPF19, SNRNP70, TGM4, COX7A2, NANS, PRR12, ITGAE, DYNC1LI1, RITA1, APPBP2, LOXL3, NEK2,
GRIK4, CHSY1, ARCN1, GAL3ST1, SUGP2, KCNE4, TIPIN, RPL13, UPB1, DARS2, FANCI, CILK1, VPS37C, MTIF2, NLE1, TMCC3, RPAP2, ACP2, XXYLT1, ZFP42, GNL3, APOA4, GPS2, DERL1, UBL7,
DEGS2, ARSK, MISP, TSPAN9, PDC, AGPAT5, CUL2, LSM14A, TENM4, RPL11, TBC1D10B, CERT1, SH3RF2, ISCA1, DCAKD, HEATR1, NUDT1, FHIP2B, TRMT10C, TRPT1, SENP6, ABHD17C, ZFAND6, FKBP3, CHD1,
CTSA, NLRP5, SFSWAP, RHOU, ACOXL, FLCN, KATNAL1, KRT79, THOC3, F2RL1, BCO1, YIPF4, HINFP, RANBP9, MAU2, MCOLN2, FUBP1, LAP3, HOMER2, SENP3, PIR, KIAA1191, SH3BP2, C10orf53, UBE4A,
ELL, KLF15, STAT6, STK4, CBX2, MAST3, PUM1, FANCE, MRPL12, STAMBP, R3HDM2, QPCT, EEF1G, N4BP2L2, LPAR3, BORCS7, TAGAP, KDM3A, IFIT1B, CSNK2A1, APIP, CCAR2, RRP7A, PROKR1, WDR5,
MPRIP, GMEB1, CCDC171, WAC, MAT2B, GP1BA, DIS3L2, ZNF623, DCTN5, LEFTY1, POMGNT1, RTP4, EGFL7, BTF3L4, EPHA5, CLSTN3, DOLPP1, NOL9, SAA1, THOC1, SETD4, RNF122, LITAF, DCDC2, SLC38A7,
INCA1, AVPI1, TBC1D22A, EDF1, RNF8, ERP44, RNPC3, TMT1B, TRIR, EIF2S1, IPO11, OVCH2, GSX2, NPEPPS, USP46, MCPH1, SMPD4, C14orf39, RIPK2, USP21, SKA2, WDR45B, TMC8, RETSAT, SHMT1,
RNF208, LDHC, FERMT2, LEMD2, DDX24, MRPL33, WDR55, DENND1C, GNMT, PIGN, ECHDC1, DLGAP4, C6orf62, PSMB8, ZNF22, TLR6, PFDN2, SACK1G, SIRT3, PNRC1, TACC3, GPR34, NME7, ISL2, NAGPA,
XCR1, PRKCZ, VPS45, MYH4, B3GNT3, SBNO2, RNF43, MLYCD, KTI12, RNF141, RHOBTB2, BNIP2, LZIC, CMKLR2, SERBP1, KAT2A, RPE, SERPINB4, VPS52, ACTG1, LUC7L, TERT, LYRM2, IL1R2, BTG2,
UBE2I, KDM5B, NDUFS4, AAMP, PLA2G15, UBE2A, FBP2, SAR1A, SPATS2, INTS4, SELENOW, OSBPL6, GGT7, USE1, PGLYRP1, AMZ2, FAM241B, MLF2, F2, WDR26, NEIL3, PHB2, ELOVL3, AKAP14, ERGIC1,
BCL2L2, KRAS, GYPC, RABL2A, TMEM39B, IDO2, ALG3, MICOS13, RMI1, HACL2, TUBGCP5, KRT13, DOK3, ARV1, PLPP5, TRAM1, ZFYVE26, DAP3, GRHL1, KRIT1, SASS6, FGF21, LRRK2, CINP, RHPN1,
AGXT, CD5, SAP18, SPTLC1, ASPDH, MRPS23, IL23A, ACAA2, FBXO32, RNASE12, CD40, CXCL17, SIGLECL1, RP1L1, GTF3C5, MYH3, HPS1, CLPS, EDARADD, TMEM132A, JADE1, KDM4B, MTFR1L, GNPAT, BUB1,
SH3YL1, GRAMD1A, PSMD3, B3GAT1, SLC39A13, BCL2L13, GUK1, HYAL1, RPS21, ETV2, GIN1, LRRC42, PHKA2, HSF5, SRPX2, RCE1, EIF4ENIF1, ERCC3, EPS8L2, SIKE1, PHLDA1, UNC45A, HINT3, NCKAP1L, RAB17,
AGFG1, SETX, MPO, CCDC59, SECISBP2L, PLA2G1B, ITGAV, POC1A, LMBRD1, MCRIP1, SYS1, DGKK, LRRC56, BBS4, PANK1, SCYL3, KCNK16, LMCD1, AGPAT1, NSF, LOX, PICALM, FAM167B, NDUFAF3, CNOT1,
SCP2, TBC1D13, GRAP2, SUZ12, PARP2, MSRB1, LLGL2, MEGF6, DNAJC15, RBM11, MSC, WBP1, TSPAN10, PLIN5, TSLIG3C, BRK1, LTB4R, TRMT10B, CLIP4, ATP6V0D1, SEC63, TRAM1L1, TSPAN7, RNFT1, SRSF6,
NXNL1, MYPN, EXOC3, NSUN2, ALDH3A2, FMO2, G6PC2, MRPS9, METAP2, TMEM154, CIMAP2, FETUB, HARS2, RNF2, C1orf54, SUPT5H, GPN2, PSMD10, C15orf40, ANAPC1, MRPL16, CTDSPL2, PAH, EIF3I, CNNM4,
CCDC198, BCL2L10, BZW1, MADD, CSNK1E, CREB3, CCN4, METTL25B, ESM1, RNF135, FIS1, PGM5, NUP210L, DNAJC4, TMEM71, ZSCAN20, DGKG, FLAD1, RMP64, HSD17B13, GSTM5, BMP1, ATG13, VPS26A, THAP1
